Organism: Rattus norvegicus
Source: Gene Ontology annotations
Aspect: biological process
Evidence codes: IEA electronic annotation; ISO sequence orthology; ISS sequence or structural similarity

Genes annotated directly (4):
- Fam170b (family with sequence similarity 170, member B): involved in, ISO
- Plcb1 (phospholipase C beta 1): involved in, IEA; ISO
- Rnase10 (ribonuclease A family member 10): involved in, ISS; ISO
- Wee2 (WEE2 oocyte meiosis inhibiting kinase): involved in, ISO

Further genes annotated to more specific terms (15):
Zp4 Cfap69 Prss37 Nlrp5 Ccdc87 Prdm9 Zp2 Myh9 Astl Plat Park7 Lhfpl2 Tpst2 Zp1 Adam24

GO term: regulation of fertilization
Any process that modulates the rate, frequency or extent of fertilization. Fertilization is the union of gametes of opposite sexes during the process of sexual reproduction to form a zygote. It involves the fusion of the gametic nuclei (karyogamy) and cytoplasm (plasmogamy).
Identifier: GO:0080154
Parent terms: is a regulation of reproductive process
Regulates: regulates fertilization
Child terms with annotated genes: negative regulation of fertilization (9); positive regulation of fertilization (6)
